C11orf24 (Homo sapiens): relations recorded in MSigDB transcription factor motif sets

C11orf24 has its expression controlled by ETV4; GABPA; GABPB2; TCF3; ZHX2.